RESPONSE TO BRONCHODILATOR IN CHRONIC OBSTRUCTIVE PULMONARY DISEASE (CHANGE IN FEV1)
Homo sapiens, Enrichr library GWAS Catalog 2025

Set type: genes mapped to variants associated with a trait
Resource: https://www.ebi.ac.uk/gwas

Genes (34):
- KCNG4 (potassium voltage-gated channel modifier subfamily G member 4)
- INPP5D (inositol polyphosphate-5-phosphatase D)
- HSBP1 (heat shock factor binding protein 1)
- PRR20E (proline rich 20E)
- NWD1 (NACHT and WD repeat domain containing 1)
- PLXNA4 (plexin A4)
- TRAM1L1 (translocation associated membrane protein 1 like 1)
- ABTB3 (ankyrin repeat and BTB domain containing 3)
- RNASEH2A (ribonuclease H2 subunit A)
- GALNT13 (polypeptide N-acetylgalactosaminyltransferase 13)
- SALL3 (spalt like transcription factor 3)
- TFAP2B (transcription factor AP-2 beta)
- ELOVL2 (ELOVL fatty acid elongase 2)
- PKD2L1 (polycystin 2 like 1, transient receptor potential cation channel)
- SGCD (sarcoglycan delta)
- CDH13 (cadherin 13)
- FGL1 (fibrinogen like 1)
- ABCA1 (ATP binding cassette subfamily A member 1)
- UBR3 (ubiquitin protein ligase E3 component n-recognin 3)
- GRXCR1 (glutaredoxin and cysteine rich domain containing 1)
- GOLGA8B (golgin A8 family member B)
- LCP2 (lymphocyte cytosolic protein 2)
- SYCP2L (synaptonemal complex protein 2 like)
- ABRAXAS2 (abraxas 2, BRISC complex subunit)
- ADGRL2 (adhesion G protein-coupled receptor L2)
- ATP6V1H (ATPase H+ transporting V1 subunit H)
- MC5R (melanocortin 5 receptor)
- KCNK1 (potassium two pore domain channel subfamily K member 1)
- MLYCD (malonyl-CoA decarboxylase)
- OR6F1 (olfactory receptor family 6 subfamily F member 1)
- PCM1 (pericentriolar material 1)
- PITPNA (phosphatidylinositol transfer protein alpha)
- KCNJ2 (potassium inwardly rectifying channel subfamily J member 2)
- MAD1L1 (mitotic arrest deficient 1 like 1)
